GO term: DNA strand elongation involved in mitotic DNA replication
Species: Caenorhabditis elegans
Database: Gene Ontology annotations
Description: Any DNA strand elongation involved in mitotic cell cycle DNA replication.
Identifier: GO:1902983
Synonyms: DNA strand elongation involved in mitotic cell cycle DNA replication
Parent terms: is a DNA strand elongation involved in nuclear cell cycle DNA replication; is a mitotic cell cycle process; part of mitotic DNA replication
Aspect: biological process
Evidence codes: IBA biological aspect of ancestor

Genes annotated directly (1):
- psf-1 (putative DNA replication complex GINS protein PSF1): involved in, IBA
